# nucleoside diphosphate phosphatase activity

Organism: Pseudomonas aeruginosa PAO1
Source: Gene Ontology annotations
Aspect: molecular function
Evidence codes: IEA electronic annotation

Catalysis of the reaction: a nucleoside diphosphate + H2O = a nucleoside monophosphate + phosphate.

Genes annotated directly (1):
- PA2625 (hypothetical protein): enables, IEA

Further genes annotated to more specific terms (1):
PA4400

Identifier: GO:0017110
Synonyms: nucleoside diphosphatase activity; nucleoside-diphosphatase activity
Parent terms: is a pyrophosphatase activity
Child terms with annotated genes: 8-oxo-dGDP phosphatase activity (1); 8-oxo-GDP phosphatase activity (1)
